# interleukin-35-mediated signaling pathway

Organism: Homo sapiens
Source: miEAA, miRPathDB GO Biological process mature

microRNAs (5):
- hsa-miR-125a-5p
- hsa-miR-223-3p
- hsa-miR-323a-3p
- hsa-miR-4720-3p
- hsa-miR-4804-3p
